Organism: Homo sapiens
Source: Harmonizome dataset CORUM Protein Complexes
Set type: protein complex
Association: protein-protein complex associations from curated complexes
Measurement: association by literature curation

Genes (14):
INTS1, INTS10, INTS11, INTS12, INTS2, INTS3, INTS4, INTS5, INTS6, INTS7, INTS8, INTS9, POLR2A, POLR2B

Gene set: Integrator-RNAPII complex
Link: http://mips.helmholtz-muenchen.de/genre/proj/corum/complexdetails.html?id=1155
